Organism: Escherichia coli K-12
Source: Gene Ontology annotations
Aspect: molecular function
Evidence codes: EXP inferred from experiment; IBA biological aspect of ancestor; IDA direct assay; IEA electronic annotation; IMP mutant phenotype

Genes annotated directly (4):
- glpA: enables, IMP PMID:4945192; IDA PMID:6792201; IEA; IBA
- glpB: enables, IDA PMID:6792201; IMP PMID:7576488; IEA; IBA
- glpC: enables, EXP PMID:7576488; IBA
- glpD (aerobic glycerol 3-phosphate dehydrogenase): enables, IDA PMID:340460; IEA; IBA

GO term: glycerol-3-phosphate dehydrogenase (quinone) activity
Catalysis of the reaction: sn-glycerol 3-phosphate + a quinone = glycerone phosphate + a quinol.
Identifier: GO:0004368
Parent terms: is a oxidoreductase activity, acting on the CH-OH group of donors, quinone or similar compound as acceptor
